microRNA set: positive regulation of mitotic cell cycle (GO:0045931)
Species: Rattus norvegicus
Database: miEAA, GO Annotations indirect mature

microRNAs (3):
- rno-miR-141-3p
- rno-miR-139-5p
- rno-miR-195-5p
